Boceprevir
Homo sapiens, Enrichr library IDG Drug Targets 2022

Set type: protein targets of a drug or compound
Resource: https://drugcentral.org/

Genes (9):
ELANE, CTSF, CMA1, CTSV, CTSB, CTSK, CTSA, CTSS, CTSL
